digenic dyskeratosis congenita
Xenopus laevis, Alliance of Genome Resources disease annotations

A dyskeratosis congenita characterized by combination of mucocutaneous features including abnormal skin pigmentation, nail dystrophy, thin hair, and oral leukoplakia that has material basis in heterozygous mutation in the TYMS gene combined with a specific haplotype in the ENOSF1 gene, both of which reside on chromosome 18p11.

Identifier: DOID:0060984
Synonyms: DKCD; dyskeratosis congenita, digenic; TYMS-RELATED DISORDER
Parent terms: is a dyskeratosis congenita
Evidence codes: IEA electronic annotation

Associated genes (1):
- tyms.L (thymidylate synthetase L homeolog): implicated via orthology, IEA based on TYMS (Hsa)
